microRNA set: 15-hydroxyprostaglandin-D dehydrogenase (NADP+) activity (GO:0047020)
Species: Homo sapiens
Database: miEAA, GO Annotations indirect mature

microRNAs (2):
- hsa-miR-155-5p
- hsa-miR-98-5p
